mast cell granule
Bos taurus, Gene Ontology annotations

Coarse, bluish-black staining cytoplasmic granules, bounded by a plasma membrane and found in mast cells and basophils. Contents include histamine, heparin, chondroitin sulfates, chymase and tryptase.

Identifier: GO:0042629
Parent terms: is a lysosome
Aspect: cellular component
Evidence codes: IEA electronic annotation

Genes annotated directly (1):
- CLNK (cytokine dependent hematopoietic cell linker): located in, IEA
